Organism: Rattus norvegicus
Source: Rat Genome Database disease ontology annotations
Evidence codes: IEP expression pattern

Genes annotated directly (1):
- Elane (elastase, neutrophil expressed): IEP PMID:19913217

Disease: suppurative periapical periodontitis
Acute or chronic inflammation of tissues surrounding the apical portion of a tooth, associated with the collection of pus, resulting from infection following pulp infection through a carious lesion or as a result of an injury causing pulp necrosis. (Dorland, 27th ed)
Identifier: DOID:2562
Synonyms: apical abscess; apical alveolar abscess; apical alveolar abscesses; Apical Dentoalveolar Abscess; Apical Dentoalveolar Abscesses; Dentoalveolar abscess
Parent terms: is a periapical periodontitis; is a Abscess
